Organism: Homo sapiens
Source: Harmonizome dataset COMPARTMENTS Text-mining Protein Localization Evidence Scores
Set type: cellular component
Association: protein-cellular component associations from automated text-mining of biomedical literature
Measurement: association by text-mining

Genes (38):
- HLA-B (major histocompatibility complex, class I, B)
- TAPBP (TAP binding protein)
- CALR (calreticulin)
- TAP2 (transporter 2, ATP binding cassette subfamily B member)
- HLA-A (major histocompatibility complex, class I, A)
- B2M (beta-2-microglobulin)
- HLA-E (major histocompatibility complex, class I, E)
- CLP1 (cleavage factor polyribonucleotide kinase subunit 1)
- HLA-C (major histocompatibility complex, class I, C)
- TAPBPL (TAP binding protein like)
- CANX (calnexin)
- PDIA3 (protein disulfide isomerase family A member 3)
- PBX2 (PBX homeobox 2)
- REXO1L1P (REXO1 like 1, pseudogene)
- KLRC1 (killer cell lectin like receptor C1)
- KLRD1 (killer cell lectin like receptor D1)
- GET1 (guided entry of tail-anchored proteins factor 1)
- KLRC2 (killer cell lectin like receptor C2)
- ABCB9 (ATP binding cassette subfamily B member 9)
- PURB (purine rich element binding protein B)
- HEPH (hephaestin)
- CD4 (CD4 molecule)
- NXT1 (nuclear transport factor 2 like export factor 1)
- NPAS4 (neuronal PAS domain protein 4)
- SEC23B (SEC23 homolog B, COPII component)
- TPP2 (tripeptidyl peptidase 2)
- PCDH8 (protocadherin 8)
- KCNT1 (potassium sodium-activated channel subfamily T member 1)
- HLA-DPB1 (major histocompatibility complex, class II, DP beta 1)
- CPSF3 (cleavage and polyadenylation specific factor 3)
- IRF1 (interferon regulatory factor 1)
- IRF2 (interferon regulatory factor 2)
- GET3 (guided entry of tail-anchored proteins factor 3, ATPase)
- SFN (stratifin)
- KLRA1P (killer cell lectin like receptor A1, pseudogene)
- TAP1 (transporter 1, ATP binding cassette subfamily B member)
- C1R (complement C1r)
- HYOU1 (hypoxia up-regulated 1)

Gene set: mhc class i peptide loading complex
A large, multisubunit complex which consists of the MHC class I-beta 2 microglobulin dimer, the transporter associated with antigen presentation (TAP), tapasin (an MHC-encoded membrane protein), the chaperone calreticulin and the thiol oxidoreductase ERp57. Functions in the assembly of peptides with newly synthesized MHC class I molecules. (Gene Ontology, GO_0042824)
